Organism: Macaca mulatta
Source: Gene Ontology annotations
Aspect: molecular function
Evidence codes: IBA biological aspect of ancestor; IEA electronic annotation

Genes annotated directly (2):
- SETD3 (SET domain containing 3, actin N3(tau)-histidine methyltransferase): enables, IBA; IEA
- METTL18 (methyltransferase 18, RPL3 N3(tau)-histidine): enables, IBA; IEA

GO term: protein-L-histidine N-tele-methyltransferase activity
Catalysis of the reaction: L-histidyl-[protein] + S-adenosyl-L-methionine = N(tele)-methyl-L-histidyl-[protein] + S-adenosyl-L-homocysteine.
Identifier: GO:0018064
Synonyms: peptidyl-histidine N-methyltransferase activity
Parent terms: is a N-methyltransferase activity; is a protein methyltransferase activity; is a S-adenosylmethionine-dependent methyltransferase activity
